Organism: Homo sapiens
Source: Enrichr library Rummagene transcription factors
Set type: gene sets mined from supplementary tables of open-access papers
Resource: https://rummagene.com/

Genes (47):
- SOX2 (SRY-box transcription factor 2)
- SPART (spartin)
- SPATA6 (spermatogenesis associated 6)
- SPECC1 (sperm antigen with calponin homology and coiled-coil domains 1)
- SPEN (spen family transcriptional repressor)
- SPOP (speckle type BTB/POZ protein)
- SPRTN (SprT-like N-terminal domain)
- SPRY3 (sprouty RTK signaling antagonist 3)
- SQSTM1 (sequestosome 1)
- SRGAP3 (SLIT-ROBO Rho GTPase activating protein 3)
- SRSF2 (serine and arginine rich splicing factor 2)
- SRSF3 (serine and arginine rich splicing factor 3)
- SS18L1 (SS18L1 subunit of BAF chromatin remodeling complex)
- SSX1 (SSX family member 1)
- SSX2 (SSX family member 2)
- SSX2B (SSX family member 2B)
- SSX3 (SSX family member 3)
- SSX4 (SSX family member 4)
- SSX4B (SSX family member 4B)
- SSX5 (SSX family member 5)
- SSX6P (SSX family member 6, pseudogene)
- SSX7 (SSX family member 7)
- SSX8P (SSX family member 8, pseudogene)
- SSX9P (SSX family member 9, pseudogene)
- STAG1 (STAG1 cohesin complex component)
- STAG2 (STAG2 cohesin complex component)
- STAT1 (signal transducer and activator of transcription 1)
- STAT3 (signal transducer and activator of transcription 3)
- STAT5B (signal transducer and activator of transcription 5B)
- STAT6 (signal transducer and activator of transcription 6)
- STIL (STIL centriolar assembly protein)
- STK11 (serine/threonine kinase 11)
- STK36 (serine/threonine kinase 36)
- STK4 (serine/threonine kinase 4)
- SUZ12 (SUZ12 polycomb repressive complex 2 subunit)
- SYNE1 (spectrin repeat containing nuclear envelope protein 1)
- SYNPO2 (synaptopodin 2)
- TAF1 (TATA-box binding protein associated factor 1)
- TAF15 (TATA-box binding protein associated factor 15)
- TAF1L (TATA-box binding protein associated factor 1 like)
- TAL1 (TAL bHLH transcription factor 1, erythroid differentiation factor)
- TAL2 (TAL bHLH transcription factor 2)
- TBL1XR1 (TBL1X/Y related 1)
- TBX22 (T-box transcription factor 22)
- TBX3 (T-box transcription factor 3)
- TBXAS1 (thromboxane A synthase 1)
- TCEA1 (transcription elongation factor A1)

Set: PMC7068927-12885 2020 6709 MOESM1 ESM.docx-2-SOX17 SOX17
Study: PMC7068927
